GJC1 (Homo sapiens): relations recorded in curated interaction databases

GJC1 interacts with ADGRF3 (BioGRID) [PMID 33961781]; ADGRG5 (IntAct/BioGRID) [PMID 28514442, 33961781]; APOL3 (IntAct/BioGRID) [PMID 32296183]; B3GAT1 (BioGRID) [PMID 34079125]; BSCL2 (BioGRID) [PMID 33961781]; CD3D (BioGRID) [PMID 33961781]; CNST (BioGRID) [PMID 19864490]; ENTREP1 (BioGRID) [PMID 26186194]; EXTL2 (IntAct/BioGRID) [PMID 26186194, 28514442]; FZR1 (BioGRID) [PMID 33306668]; GJA1 (BioGRID/HPRD) [PMID 11313345, 34079125]; GJA3 (BioGRID) [PMID 33961781]; GJD3 (BioGRID) [PMID 34079125]; GPR17 (BioGRID) [PMID 33961781]; GRPR (IntAct/BioGRID) [PMID 28514442, 33961781]; HRAS (IntAct) [PMID 30194290]; HTR3A (IntAct/BioGRID) [PMID 28514442, 33961781]; KRAS (IntAct/BioGRID) [PMID 30194290]; LPAR1 (BioGRID) [PMID 26186194]; MAPK12 (BioGRID) [PMID 33961781]; MEOX2 (BioGRID) [PMID 32296183]; NRAS (IntAct/BioGRID) [PMID 30194290, 30639242]; NUPR1 (BioGRID) [PMID 32780723]; PSMD2 (BioGRID) [PMID 25583071]; PTGIR (IntAct/BioGRID) [PMID 28514442, 33961781].
GJC1 interacts with RHOA (BioGRID) [PMID 31871319]; SLC18A1 (IntAct/BioGRID) [PMID 28514442, 33961781]; SLC22A16 (IntAct/BioGRID) [PMID 28514442, 33961781]; SLC39A12 (IntAct/BioGRID) [PMID 28514442, 33961781]; SLC66A1 (IntAct/BioGRID) [PMID 32296183]; STX4 (BioGRID) [PMID 34079125]; TAS1R2 (BioGRID) [PMID 33961781]; TJP1 (HPRD) [PMID 11313345, 12064590]; TJP3 (HPRD) [PMID 11557048]; TMEM59 (BioGRID) [PMID 33961781]; TMEM86A (IntAct/BioGRID) [PMID 32296183]; TTYH1 (BioGRID) [PMID 33961781]; UBQLN4 (BioGRID) [PMID 25583071]; UPK1A (IntAct/BioGRID) [PMID 28514442]; ZACN (IntAct/BioGRID) [PMID 26186194, 28514442].